# protein phosphatase 2A binding

Organism: Gallus gallus
Source: Gene Ontology annotations
Aspect: molecular function
Evidence codes: IBA biological aspect of ancestor; IEA electronic annotation; ISS sequence or structural similarity

Binding to protein phosphatase 2A.

Genes annotated directly (4):
- ARPP19 (cAMP regulated phosphoprotein 19): enables, ISS
- MASTL (microtubule associated serine/threonine kinase like): enables, ISS
- ANKLE2 (ankyrin repeat and LEM domain containing 2): enables, IBA; IEA
- ENSA (endosulfine alpha): enables, ISS

Genes annotated directly: enables, IEA (10):
MFHAS1, DAB2IP, LOC107051250, SMG5, PPME1, BCL2, PTPA, GNA12, STRN, FOXO1

Identifier: GO:0051721
Parent terms: is a protein phosphatase binding
